# Noonan syndrome 8

Organism: Mus musculus
Source: Rat Genome Database disease ontology annotations
Evidence codes: IAGP association of genotype and phenotype; ISO sequence orthology

A Noonan syndrome that has material basis in caused by heterozygous mutation in the RIT1 gene on chromosome 1q22.

Genes annotated directly (1):
- Rit1 (Ras-like without CAAX 1): IAGP from MouseDO; ISO from OMIM; ISO from ClinVar PMID:17576681

Identifier: DOID:0060586
Synonyms: NS8; RIT1-RELATED CONDITION
Parent terms: is a autosomal dominant disease; is a Noonan syndrome
